Biomphalaria alexandrina: curated Gene Ontology annotations
Source: UniProt-GOA
Evidence codes: ISS sequence or structural similarity

ATP hydrolysis activity (molecular function, GO:0016887)
- Q964E3 (Actin, cytoplasmic): enables, ISS
